GO term: nicotinamide N-methyltransferase activity
Species: Mus musculus
Database: Gene Ontology annotations
Description: Catalysis of the reaction: S-adenosyl-L-methionine(1+) + nicotinamide = 1-methylnicotinamide + S-adenosyl-L-homocysteine.
Identifier: GO:0008112
Parent terms: is a N-methyltransferase activity; is a S-adenosylmethionine-dependent methyltransferase activity
Aspect: molecular function
Evidence codes: EXP inferred from experiment; IBA biological aspect of ancestor; IDA direct assay; IEA electronic annotation; IMP mutant phenotype; ISO sequence orthology

Genes annotated directly (1):
- Nnmt (nicotinamide N-methyltransferase): enables, IMP (part of NAD+ catabolic process) PMID:24717514; IDA PMID:26168293; EXP PMID:29483571; IDA (occurs in liver) PMID:8845860; 3 more
